MP_ABNORMAL_CHOLESTEROL_HOMEOSTASIS
Mus musculus, MSigDB 2026.2.Mm, Mammalian Phenotype Ontology

anomaly in the processes involved in the maintenance of an internal equilibrium of cholesterol, the principal sterol of vertebrates and the precursor of many steroids, including bile acids and steroid hormones; it is a component of the plasma membrane lipid bilayer and of plasma lipoproteins and can be found in all animal tissues

Exact source: MP:0005278

Members (966):
1700008P02Rik, 2010003K11Rik, Aak1, Abca1, Abca12, Abca7, Abca8b, Abcb11, Abcb4, Abcc2, Abcc6, Abcd3, Abcg1, Abcg2, Abcg5, Abcg8, Abhd14a, Abhd8, Acads, Acan, Acot11, Acot12, Acot13, Acsl5, Acsm3,
Actb, Acy3, Adamts16, Adcy10, Adcy2, Adcyap1, Adgrf5, Adipor1, Adipor2, Adss2, Aebp1, Agl, Agmo, Agpat2, Agrp, Agtr2, Ahrr, Aifm3, Aire, Ak4, Akap7, Akap9, Aldh2, Aldoc, Alg1,
Alg8, Alg9, Alms1, Alox5, Amacr, Ampd2, Anapc15, Angptl3, Angptl4, Angptl6, Ankrd11, Ano6, Ano8, Anp32b, Ap1m2, Ap2a2, Ap4e1, Ap4m1, Apc, Apmap, Apoa1, Apoa2, Apoa4, Apoa5, Apob,
Apobec1, Apoc1, Apoc2, Apoc3, Apoc4, Apoe, Apof, Apol6, Apom, Aqp1, Aqp12, Aqp3, Aqp8, Aqp9, Arf3, Arhgap20, Arhgap22, Arhgdia, Arhgef38, Armc3, Arrb2, Arv1, Asb18, Aspm, Aspn,
Asxl2, Atad2b, Atad3a, Atg2b, Atg4b, Atp10a, Atp11c, Atp13a3, Atp8b1, Atxn2, Atxn7l2, Baat, Bag3, Banp, Baz1b, Bbs4, Bbs9, Bco1, Bcorl1, Becn1, Bend7, Bhlhe40, Bhmt, Bloc1s1, Bltp3b,
Bmal1, Bnip3, Bok, Bpnt1, Brd2, Brd7, Brwd1, Bscl2, Btbd9, Bzw2, C1ql4, C1qtnf1, C1qtnf12, C1qtnf2, C2cd4b, C4bp, Cacfd1, Cacng3, Camsap3, Capn10, Carmil2, Casq1, Cat, Cav1, Cblif,
Cbx6, Ccdc77, Ccdc92, Ccdc93, Cckar, Ccl9, Ccny, Ccr2, Cd22, Cd27, Cd36, Cd44, Cdc42, Cdca7l, Cdca8, Cdh9, Cdk12, Cdkn1a, Cdkn1b, Ceacam23, Cebpa, Celf4, Cenph, Cenpo, Cep89,
Ces1d, Ces1g, Ces2a, Ces3b, Cfap119, Chd6, Chd7, Chrna7, Cib2, Cidec, Clcn1, Clcnkb, Cldn12, Cldnd2, Clock, Clpp, Clps, Cmklr2, Cmpk2, Coa3, Col18a1, Col4a5, Col6a3, Copg1, Cox10,
Cox14, Cpd, Cpe, Cpne1, Cps1, Cracdl, Crhr2, Crygs, Csf2ra, Csmd3, Csnk1g3, Csnk2a2, Cspg4, Cstf1, Ct45a, Ctf1, Ctsa, Cxcl14, Cxcl9, Cyb561, Cybrd1, Cygb, Cyp17a1, Cyp19a1, Cyp27a1,
Cyp2c23, Cyp2c70, Cyp46a1, Cyp7a1, Cyp7b1, Cyp8b1, Dars2, Dbi, Dbil5, Dbn1, Dbnl, Dcun1d3, Ddit3, Ddx51, Dennd5b, Dgat1, Dgkk, Dguok, Dhcr24, Dhcr7, Dhrs7b, Dhtkd1, Dhx40, Dicer1, Dio1,
Dlk1, Dll1, Dmxl2, Dnajc15, Dnajc7, Dnase2b, Dnmt3a, Dntt, Dock9, Dsg1c, Dtx1, Duox2, Duoxa2, Dusp1, Dusp16, Dusp26, Dusp7, Dym, Dync1i2, E130308A19Rik, Echdc1, Ecrg4, Edem1, Eftud2, Ehmt1,
Eif4e3, Elk3, Elk4, Elmod1, Elmod2, Elovl5, Elovl6, Emcn, Enam, Enc1, Ensa, Entpd5, Entr1, Epm2a, Eps15, Eps8l2, Epx, Ercc8, Esco1, Esr1, Etv6, Fa2h, Fabp2, Fabp6, Fads1,
Fam117b, Fam161a, Fam186b, Fam234b, Fam81b, Far2, Fbf1, Fbrs, Fbxo41, Fbxo9, Ffar4, Fgd4, Fgd5, Fgf10, Fgf20, Fgf21, Fgf23, Fgl1, Fhip2b, Fhl1, Firrm, Fkbp4, Flg, Flvcr2, Fmnl2,
Fmo5, Fndc7, Fntb, Folr1, Foxa1, Foxa3, Foxo1, Foxo6, Fpr3, Fstl1, Fto, Fuca1, G6pc1, G6pc3, Galnt11, Galnt2, Galr3, Gatm, Gba1, Gc, Gcgr, Gck, Gda, Gde1, Gemin4,
Gfpt1, Ggps1, Ghr, Gimap6, Gk5, Glra4, Gm20646, Gm94, Gna14, Gnas, Gnb2, Gnmt, Gpam, Gpat3, Gpbar1, Gpc4, Gpcpd1, Gpd2, Gpihbp1, Gpld1, Gpr12, Gpr142, Gpr146, Gpr26, Gpr39,
Gpr45, Gpr82, Gramd1b, Gramd1c, Grm3, Grxcr1, Gt(ROSA)26Sor, Gucy2c, Gulo, Gusb, H3f3b, Hbs1l, Heca, Hells, Hfe, Hgsnat, Hif1an, Hikeshi, Hilpda, Hint2, Hmgcr, Hnf1a, Hnf4a, Hnrnpab, Hpn,
Hr, Hsd11b1, Hsd3b7, Hsf2bp, Hspa5, Htr2c, Ide, Ift43, Igf2bp2, Igfals, Ikzf2, Il10, Il12a, Il13, Il1rn, Il2ra, Ilkap, Ilrun, Impact, Ing5, Inpp5k, Inppl1, Insig1, Irgm1, Irgm2,
Irs1, Irs2, Itm2c, Jak1, Jund, Kash5, Kat2b, Kat8, Kcnab3, Kcne3, Kctd1, Kctd19, Kdm3a, Kics2, Kif13b, Kiss1r, Kit, Klb, Klk10, Kmt2b, Kpna1, Kpna2, Krt34, Krt7, Krtap17-1,
Krtcap2, Lactb, Lama2, Lama5, Lamb2, Larp1, Lca5l, Lcat, Lcn2, Ldha, Ldlr, Ldlrap1, Lep, Lepr, Leprot, Lexis1, Lima1, Lipa, Lipc, Lipe, Lipg, Llgl2, Lmf1, Lmna, Lmod3,
Lncenc1, Lnpep, Lonp1, Lpcat2, Lpin1, Lpl, Lpp, Lrba, Lrig3, Lrp3, Lrp5, Lrp6, Lrrk1, Ltbp1, Ltk, Lyn, Lypla1, Macroh2a2, Malrd1, Mamld1, Map3k10, Marchf9, Mark2, Mark4, Mbp,
Mbtps1, Mc4r, Mcu, Mdk, Mecp2, Med23, Megf6, Mettl16, Mettl22, Mettl6, Mexis, Mgat4b, Mgst1, Mia2, Micos13, Miga2, Mir122, Mir33, Mlxipl, Mocos, Mogat2, Morc2a, Mpv17, Mpzl3, Mrps12,
Ms4a4d, Mstn, Mta1, Mta3, Mtor, Mttp, Myh7b, Mysm1, Myzap, Nab1, Nab2, Ncapd3, Nceh1, Ncf1, Ncoa3, Ncoa6, Ndst3, Ndufa1, Nelfcd, Nemf, Nes, Neu2, Neu4, Ngdn, Nhlh2,
Nipa1, Nisch, Nmu, Nnt, Nodal, Nos2, Nos3, Notum, Npc1, Npc1l1, Npc2, Nphp3, Npl, Nptn, Npy5r, Nr0b1, Nr0b2, Nr1d1, Nr1h2, Nr1h3, Nr1h4, Nr2c2, Nr5a2, Nras, Nrxn1,
Nrxn2, Nsf, Nsrp1, Nsun2, Ntf5, Ntrk2, Nup205, Nwd1, Nxn, Obp2a, Oca2, Optn, Or1e32, Or4m1, Or9g4, Orm2, Osbpl8, Osmr, Ostm1, Otud3, Otud6a, Otud7b, Oxtr, P2ry13, Pabpc4,
Pacrg, Padi3, Padi4, Pah, Pald1, Palm, Park7, Parp4, Parvb, Pbx3, Pcdh15, Pcdhb13, Pcmt1, Pcsk2, Pcsk5, Pcsk9, Pctp, Pdcd6ip, Pde10a, Pdgfra, Pdpn, Pdpr, Pdyn, Pdzk1, Peak1,
Pemt, Pex1, Pex2, Pex3, Pgam5, Pgcka1, Phf8, Phyh, Pigh, Pik3ap1, Pik3c2a, Pik3c2g, Pik3cb, Pitpnc1, Pitpnm1, Pitx3, Pkn2, Pla2g12b, Pla2g15, Pla2g6, Plaat1, Plac9, Plagl2, Plekhf2, Pllp,
Plp1, Plpp6, Plscr3, Pltp, Plvap, Plxna4, Plxnc1, Pmepa1, Pnlip, Pnpla1, Pnpla2, Polr3d, Pom121l2, Pon1, Pon2, Pon3, Por, Ppara, Ppard, Pparg, Ppargc1a, Ppargc1b, Ppil3, Ppp2r2b, Ppp2r5c,
Ppp5c, Prdm12, Prdx3, Prkab1, Prkag2, Prkar2b, Prkra, Prlhr, Prr5, Prrg4, Psen1, Psg20, Psmc6, Ptcd3, Ptgis, Ptpn23, Pycr2, Pygl, Qsox1, Rab33b, Rab36, Rab3gap2, Rab43, Rab5a, Rab5c,
Rad1, Ralgapa1, Rapgef3, Rapsn, Rars2, Rasal3, Rbl2, Rbm14, Rbpj, Rec8, Reep1, Reg3g, Resp18, Rexo2, Rfc1, Rgn, Rgp1, Rgs4, Rhag, Rhpn1, Rilpl2, Rmrp, Rnf10, Rnf130, Rnf14,
Rnf144b, Rnf145, Rnf180, Rnf25, Rock2, Rora, Rpia, Rpl26, Rrm2b, Rsbn1, Rundc1, S2bpcox16, Saa3, Sag, Samd1, Samd4, Sar1b, Saysd1, Sc5d, Scarb1, Scd1, Scimp, Scp2, Scube3, Sdc1,
Sec14l2, Sec16b, Sec24a, Sec61a1, Secisbp2l, Selenov, Serac1, Serf1, Serpina12, Serpinb2, Serpinb5, Serpine1, Sertad2, Setbp1, Setd1a, Sftpd, Sgo1, Shh, Shkbp1, Sidt2, Sik1, Sik3, Sirt2, Sirt3, Sirt6,
Ska2, Sla2, Slain2, Slc10a2, Slc10a3, Slc10a6, Slc16a2, Slc24a4, Slc25a21, Slc25a47, Slc27a5, Slc28a1, Slc29a3, Slc2a8, Slc37a4, Slc38a2, Slc3a1, Slc41a1, Slc46a3, Slc51a, Slc5a5, Slc7a2, Slc9a4, Slc9a6, Slc9a9,
Slco1b2, Sln, Slurp1, Slurp2, Smc5, Smc6, Smpd1, Smyd2, Snap25, Snd1, Snrk, Snx15, Snx5, Snx6, Snx8, Soat1, Soat2, Sorbs2, Sox17, Sox21, Spryd3, Sptbn1, Sqstm1, Srebf1, Srebf2,
Sstr1, St18, Stard10, Stard3, Stard4, Steap4, Stt3b, Stx2, Stx6, Sult2b1, Susd6, Synrg, Taf2, Tagap1, Tars3, Tbc1d10a, Tbc1d5, Tbc1d9b, Tbl1xr1, Tbx22, Tcaim, Tchp, Tctn3, Tecr, Terf2ip,
Tex261, Tfec, Tgfb1i1, Tial1, Tle4, Tlr2, Tlr5, Tm6sf2, Tm9sf4, Tmc7, Tmem129, Tmem132b, Tmem163, Tmem175, Tmem176a, Tmem203, Tmem205, Tmem212, Tmem241, Tmem248, Tmem41b, Tmem42, Tmem51, Tmem87a, Tmem87b,
Tmem9b, Tmprss15, Tnfsf4, Tnik, Tnip1, Tnks, Tns2, Tox, Trappc10, Trappc9, Trh, Trib2, Trim56, Trim8, Trip13, Trmt1, Trmt10a, Trpc2, Trpm1, Trub2, Tshr, Tspan17, Ttbk1, Ttc17, Ttc28,
Tub, Tuft1, Twist1, Txndc11, Txndc5, Txnip, Tyk2, U2af2, Uaca, Ube2d1, Ube2j1, Ube2o, Ube3b, Ube3c, Ubiad1, Uhmk1, Ulk3, Umod, Unc119b, Unc5cl, Uox, Usp11, Usp12, Usp20, Usp47,
Usp53, Uts2, Vcpkmt, Vezt, Vil1, Vkorc1l1, Vldlr, Vps33b, Vsig4, Wdfy2, Wdr27, Wdr41, Wdr45, Wdr47, Wdr53, Wdtc1, Wnt1, Wnt4, Wrap53, Wrn, Wwox, Xbp1, Yae1d1, Ydjc, Ywhab,
Zbtb24, Zc3h13, Zfand6, Zfp175, Zfp182, Zfp202, Zfp280d, Zfp532, Zfp558, Zfp638, Zfp715, Zfp750, Zfp787, Zfp84, Zmym4, Zzef1
